PD185850
Homo sapiens, Probes & Drugs

Targets (9):
- ADRA2A (adrenoceptor alpha 2A): biochemical pActivity 6.3
- CHRM1 (cholinergic receptor muscarinic 1): biochemical pActivity 5.28
- SLC6A2 (solute carrier family 6 member 2): biochemical pActivity 6.17
- CHRM3 (cholinergic receptor muscarinic 3): biochemical pActivity 5.28
- ADRA2B (adrenoceptor alpha 2B): biochemical pActivity 6.3
- CHRM2 (cholinergic receptor muscarinic 2): biochemical pActivity 5.28
- ADRA2C (adrenoceptor alpha 2C): biochemical pActivity 6.3
- CHRM5 (cholinergic receptor muscarinic 5): biochemical pActivity 5.28
- CHRM4 (cholinergic receptor muscarinic 4): biochemical pActivity 5.28
